Organism: Homo sapiens
Source: Human Phenotype Ontology gene annotations

Genes with this phenotype in their diseases (8):
- FZD4 (frizzled class receptor 4): Persistent hyperplastic primary vitreous (ORPHA:91495, frequent)
- COL18A1 (collagen type XVIII alpha 1 chain): primary angle-closure glaucoma (OMIM:618880, 2/10)
- MFRP (membrane frizzled-related protein): nanophthalmos 2 (OMIM:609549, 1/5)
- TMEM98 (transmembrane protein 98): nanophthalmos 4 (OMIM:615972, 3/9)
- ATOH7 (atonal bHLH transcription factor 7): Persistent hyperplastic primary vitreous (ORPHA:91495, frequent)
- NDP (norrin cystine knot growth factor NDP): Persistent hyperplastic primary vitreous (ORPHA:91495, frequent)
- LRP5 (LDL receptor related protein 5): Osteoporosis-pseudoglioma syndrome (ORPHA:2788, frequent)
- COL11A1 (collagen type XI alpha 1 chain): Stickler syndrome type 2 (OMIM:604841, 1/1)

Phenotype: Angle closure glaucoma
A type of glaucomatous optic neuropathy in an eye that has evidence of angle closure (i.e. significant iridotrabecular contact).
Identifier: HP:0012109
Synonyms: Closed-angle glaucoma; Narrow angle glaucoma
Parent terms: is a Glaucoma
